MP_IRREGULAR_COAT_PIGMENTATION
Mus musculus, MSigDB 2026.2.Mm, Mammalian Phenotype Ontology

uneven coloration of the hair

Exact source: MP:0000372

Members (27):
- Pmel (premelanosome protein)
- Bcl2 (B cell leukemia/lymphoma 2)
- Ntrk1 (neurotrophic tyrosine kinase, receptor, type 1)
- Oca2 (oculocutaneous albinism II)
- a (nonagouti)
- Ophn1 (oligophrenin 1)
- Tet1 (tet methylcytosine dioxygenase 1)
- Tyr (tyrosinase)
- Kitl (kit ligand)
- Rpl38 (ribosomal protein L38)
- Htr2c (5-hydroxytryptamine (serotonin) receptor 2C)
- Tbx15 (T-box 15)
- Atp7a (ATPase, copper transporting, alpha polypeptide)
- Pepd (peptidase D)
- Mbtps1 (membrane-bound transcription factor peptidase, site 1)
- Kit (Kit proto-oncogene receptor tyrosine kinase)
- 4930453N24Rik (RIKEN cDNA 4930453N24 gene)
- Elovl3 (ELOVL fatty acid elongase 3)
- Mcoln3 (mucolipin 3)
- Mitf (melanogenesis associated transcription factor)
- Eda (ectodysplasin-A)
- Pax3 (paired box 3)
- Frem2 (Fras1 related extracellular matrix protein 2)
- Edar (ectodysplasin-A receptor)
- Slc45a2 (solute carrier family 45, member 2)
- Nsdhl (NAD(P) dependent steroid dehydrogenase-like)
- Trappc6a (trafficking protein particle complex 6A)
